Organism: Mus musculus
Source: Enrichr library MGI Mammalian Phenotype 2017
Set type: genes associated with a phenotype

Genes (23):
- Lat (linker for activation of T cells)
- Prkch (protein kinase C, eta)
- Nfkbib (nuclear factor of kappa light polypeptide gene enhancer in B cells inhibitor, beta)
- Irf2 (interferon regulatory factor 2)
- Ptpn22 (protein tyrosine phosphatase, non-receptor type 22 (lymphoid))
- Tnfsf13 (tumor necrosis factor (ligand) superfamily, member 13)
- Rassf5 (Ras association (RalGDS/AF-6) domain family member 5)
- Nfkbia (nuclear factor of kappa light polypeptide gene enhancer in B cells inhibitor, alpha)
- Def6 (differentially expressed in FDCP 6)
- Stk17b (serine/threonine kinase 17b (apoptosis-inducing))
- Man2a1 (mannosidase 2, alpha 1)
- Lat2 (linker for activation of T cells family, member 2)
- Tnfsf12 (tumor necrosis factor (ligand) superfamily, member 12)
- Grap2 (GRB2-related adaptor protein 2)
- E2f2 (E2F transcription factor 2)
- Rigi (RNA sensor RIG-I)
- Themis (thymocyte selection associated)
- Cdkn1a (cyclin dependent kinase inhibitor 1A)
- Grk6 (G protein-coupled receptor kinase 6)
- Zap70 (zeta-chain (TCR) associated protein kinase)
- Ptprc (protein tyrosine phosphatase receptor type C)
- Nfil3 (nuclear factor, interleukin 3, regulated)
- Tespa1 (thymocyte expressed, positive selection associated 1)

Gene list: MP:0008049 increased memory T cell number
